Organism: Homo sapiens
Source: Enrichr library lncHUB lncRNA Co-Expression
Set type: genes whose expression correlates most with the named gene across public RNA-seq samples
Resource: https://amp.pharm.mssm.edu/lnchub/

Genes (100):
ACAD11, ADCY4, ADGRL4, ANGPTL4, APOLD1, ARHGEF15, ARL15, BCL6B, BTNL9, CALCRL, CCM2L, CD34, CD93, CDH5, CDK18, CLEC14A, CLEC18A, CLEC18B, CLEC18C, COL23A1, COL4A1, COXFA4L2, CYYR1, DIPK2B, DLL4,
DOCK6, DYSF, ECSCR, EGFL7, EGLN3, EMCN, ENG, ENPEP, ENPP3, ESAM, ESM1, ETS1, EXOC3L1, EXOC3L2, F2RL3, FBXO16, FBXO17, FGD5, FLT1, FLT4, GIMAP6, GIMAP7, GIMAP8, GJA4, GPR4,
GRB10, HECW2, HEYL, INSR, ITGA1, KDR, LDB2, LDLRAD2, LRRC70, MMRN2, MYCT1, NOTCH4, NPHP3-ACAD11, NRIP2, NRP1, OAZ2, OLFML2A, PCDH12, PDGFB, PDGFD, PEAR1, PECAM1, PLIN2, PLVAP, POFUT4,
PTPRM, RAMP2, RBP7, RGS5, ROBO4, SCARF1, SEMA5B, SH2D3C, SHANK3, SLC17A4, SLC28A1, SLC6A13, SLC6A3, SLCO2A1, SNRK, STARD8, TIE1, TM4SF18, TMEM204, TMEM37, TMEM88, USHBP1, VWF, ZNF366, ZNF395

Gene list: LINC02685
